# linear skin defects with multiple congenital anomalies 3

Organism: Rattus norvegicus
Source: Rat Genome Database disease ontology annotations
Evidence codes: ISO sequence orthology

A linear skin defects with multiple congenital anomalies characterized by linear skin defects, cardiomyopathy, and various other congenital anomalies that has material basis in heterozygous mutation in the NDUFB11 gene on chromosome Xp11.3.

Genes annotated directly (1):
- Ndufb11 (NADH:ubiquinone oxidoreductase subunit B11): ISO from OMIM; ISO from ClinVar PMID:25741868

Identifier: DOID:0111876
Synonyms: linear skin defects with cardiomyopathy and other congenital anomalies; LSDMCA3
Parent terms: is a cardiomyopathy; is a X-linked dominant disease; is a MLS syndrome
